# right lung accessory lobe lobar bronchus

Organism: Mus musculus
Source: Alliance of Genome Resources curated wild-type expression
Aspect: anatomical structure

Genes expressed here (2):
- Akr1c6 (aldo-keto reductase family 1, member C6): (TS23, RNA in situ) PMID:21267068
- Atp6v1b1 (ATPase, H+ transporting, lysosomal V1 subunit B1): (TS23, RNA in situ) PMID:21267068

Further genes annotated to more specific terms (1):
- Kit (Kit proto-oncogene receptor tyrosine kinase)

Identifier: EMAPA:17982
Parent terms: is a right lung lobar bronchus; part of right lung accessory lobe
Child terms with annotated genes: right lung accessory lobe lobar bronchus mesenchyme (1)
